Organism: Rattus norvegicus
Source: PTMsigDB
Category: kinase substrate sites curated by PhosphoSitePlus

Substrates and sites (5):
- Gja1 (gap junction protein, alpha 1): Y313; Y265; Y267; Y247
- Jak2 (Janus kinase 2): Y1008; Y1007
- Ptk2b (protein tyrosine kinase 2 beta): Y402
- Pxn (paxillin): Y31; Y118
- Src (SRC proto-oncogene, non-receptor tyrosine kinase): Y419

Kinase: Pyk2/Ptk2b
